Set: Human adenovirus 65 E3 gp19K
Species: Homo sapiens
Database: Enrichr library Virus-Host PPI P-HIPSTer 2020
Set type: human proteins that interact, or are predicted to interact, with a virus or viral protein
Resource: http://phipster.org/

Genes (35):
HLA-DRB1 CTNNB1 B2M RAET1G HLA-F GRB2 ULBP1 HLA-C HLA-DPA1 HLA-DQA2 ULBP2 BRCA1 STAT1 HLA-DMA LILRB1 HLA-A HLA-DRB3 RAET1L MICA RBL1 HLA-G RB1 STAT3 LILRB2 SRC
HLA-DRA HLA-B VCAM1 ITGA4 HLA-H FN1 HLA-E CD8A BAG3 KIR3DS1
